Set: morphogenesis of a polarized epithelium (GO:0001738)
Species: Danio rerio
Database: FishEnrichr library GO Biological Process GeneRIF Predicted zscore
Set type: genes predicted for the term from their co-expression with genes already linked to it

Genes (85):
foxa2, dlc, gli2a, vdac2, igfbp2a, rock2a, pgrmc1, jam3b, sdc2, dusp6, gsk3ba, barx1, tm4sf5, aldh1l1, apoa4b.1, met, gpx4a, ybx1, asah2, fabp6, fabp1b.1, gata6, agt, hsd17b4, mthfd1b,
fabp2, ephb4b, tp53bp2a, rab11a, slc31a1, smad1, erbb3b, cyp3a65, akt2, gata5, wnt5b, myo1b, tbx2b, sec31a, mdka, igf2bp1, cldn15lb, dio1, myo1cb, nherf1a, vclb, cxadr, inppl1a, satb2, tfa,
leg1.1, gpc4, igfbp1a, rps19, gamt, erbb2, tfr2, cd36, lamb1a, rpl22, ush1c, lrp5, naca, slco1d1, col18a1a, dlx5a, slc34a2a, plxnb2a.1, yap1, cemip2, cdo1, f10, col4a5, rpl36, mmp15b,
hoxd4a, tm4sf4, slc16a7, shbg, ajuba, krt8, ihha, myh10, plod1a, mttp
